Narrow vertebral interpedicular distance
Homo sapiens, Human Phenotype Ontology gene annotations

A reduction of the distance between vertebral pedicles, which are the two short, thick processes, which project backward, one on either side, from the upper part of the vertebral body, at the junction of its posterior and lateral surfaces.

Identifier: HP:0008450
Synonyms: Interpedicular narrowing; Narrow interpedicular space; Narrow interpediculate distances; Narrowing of interpediculate distances
Parent terms: is a Vertebral arch anomaly
Child terms with annotated genes: Caudal interpedicular narrowing (3); Lower thoracic interpediculate narrowness (1); Thoracolumbar interpediculate narrowness (1)

Genes with this phenotype in their diseases (10):
- HNRNPR (heterogeneous nuclear ribonucleoprotein R): neurodevelopmental disorder with dysmorphic facies and skeletal and brain abnormalities (OMIM:620073, 1/4)
- FGFR3 (fibroblast growth factor receptor 3): achondroplasia (OMIM:100800, 1/1)
- CHST3 (carbohydrate sulfotransferase 3): spondyloepiphyseal dysplasia with congenital joint dislocations (OMIM:143095)
- RMRP (RNA component of mitochondrial RNA processing endoribonuclease): cartilage-hair hypoplasia (OMIM:250250)
- TONSL (tonsoku like, DNA repair protein): spondyloepimetaphyseal dysplasia, sponastrime type (OMIM:271510, 1/9)
- SLC35D1 (solute carrier family 35 member D1): schneckenbecken dysplasia (OMIM:269250, 1/1)
- LTBP3 (latent transforming growth factor beta binding protein 3): brachyolmia-amelogenesis imperfecta syndrome (OMIM:601216)
- EXOC6B (exocyst complex component 6B): spondyloepimetaphyseal dysplasia with joint laxity, type 3 (OMIM:618395, 2/2)
- DDRGK1 (DDRGK domain containing 1): spondyloepimetaphyseal dysplasia, Shohat type (OMIM:602557); Spondyloepimetaphyseal dysplasia, Shohat type (ORPHA:93352, occasional)
- PRKAR1A (protein kinase cAMP-dependent type I regulatory subunit alpha): Acrodysostosis 1 with or without hormone resistance (OMIM:101800, 2/3)

Further genes annotated to more specific terms (4):
GNPTAB, KIF22, NPR2, PDE4D
